# adenyl ribonucleotide binding

Organism: Aspergillus nidulans FGSC A4
Source: Gene Ontology annotations
Aspect: molecular function
Further genes annotated only to more specific terms: 515
Evidence codes: IEA electronic annotation

Binding to an adenyl ribonucleotide, any compound consisting of adenosine esterified with (ortho)phosphate or an oligophosphate at any hydroxyl group on the ribose moiety.

Genes annotated directly (2):
- ANIA_01523 (F1F0 ATP synthase subunit alpha): enables, IEA
- ANIA_10626 (F0F1 ATP synthase subunit alpha): enables, IEA

Identifier: GO:0032559
Parent terms: is a adenyl nucleotide binding; is a purine ribonucleotide binding
Child terms with annotated genes: ATP binding (505); AMP binding (4); cAMP binding (1); ADP binding (13)
